Disease: hyperphosphatasia with impaired intellectual development syndrome 1
Species: Caenorhabditis elegans
Database: Alliance of Genome Resources disease annotations
Description: A hyperphosphatasia with impaired intellectual development syndrome that has material basis in homozygous or compound heterozygous mutation in the PIGV gene on chromosome 1p36.
Identifier: DOID:0070433
Synonyms: GLYCOSYLPHOSPHATIDYLINOSITOL BIOSYNTHESIS DEFECT 2; GPIBD2; HPMRS1; HYPERPHOSPHATASIA WITH INTELLECTUAL DISABILITY SYNDROME 1; Hyperphosphatasia with Mental Retardation Syndrome 1; Mabry syndrome
Parent terms: is a hyperphosphatasia with impaired intellectual development syndrome; is a Hypertelorism; is a Glycosylphosphatidylinositol Deficiency
Evidence codes: IEA electronic annotation

Associated genes (1):
- pigv-1 (GPI mannosyltransferase pigv-1): implicated via orthology, IEA based on PIGV (Hsa)
